Organism: Homo sapiens
Source: MSigDB 2026.2.Hs, GO cellular component

Members (533):
MUC17, CLIC1, CTNNB1, RAB18, ACY3, HVCN1, SLC16A2, CYBRD1, MUC1, SLC15A2, DCHS2, SLC22A13, SLC3A2, MSN, SLC6A19, MGAM, PDZK1, FN1, PDZK1IP1, ITLN1, SLC2A2, CTSL, ADGRF5, SLC20A2, VCL,
CLDN4, STXBP2, SLC47A2, MPP3, AKAP7, CPO, SI, P2RY1, CMTM8, FOLR1, ATP6V1B1, SLC12A5, STK26, SCART1, SLC28A2, RAPGEF6, B4GALT1, RHCG, MYO1D, SLC5A12, MYH10, AJM1, MPDZ, CDHR2, CSPG4,
CLCA4, DUOX2, AQP5, ITGB3, PTCH1, MYH9, ABCG5, AQP8, SLC39A6, LHFPL5, CUBN, MYO1B, GNAT1, PLD2, TUBG1, ADCY10, PRKG2, KCNK1, SLC26A2, SNX5, SLC22A11, ADRB2, IL10RA, SLC34A2, GP2,
CD9, PLPP1, FXYD1, FRMPD2, CYP4A11, MTDH, CD300LG, DVL2, CFAP126, DUOXA1, ACTG1, TEK, CDHR5, SVBP, SLC10A2, SLC22A7, SLC4A2, KCNC2, DCHS1, SNX10, ERBB3, CEACAM7, CORO2A, SLC9A4, S100G,
ENPP3, SLC27A4, SLC3A1, DYNC2H1, HPN, SERPINB5, SLC4A10, SLC30A5, MYO7A, SHROOM2, ABCC4, AHCYL1, ABCB4, SLC47A1, TJP1, EPS8, CIB1, NPC1L1, PDZK1P1, NHERF4, MUC13, ATP12A, SLC28A3, GPIHBP1, SLC12A9,
VANGL2, IFIT5, SLC7A5, SLC5A10, ATP1B1, DDR2, SLC1A1, ACTN1, PDGFRB, SLC19A1, SLC26A7, ESPN, ABCC5, TCIRG1, CA2, PRKCZ, SLC2A1, TLR9, SLC23A1, SLC13A2, SLC6A18, KCNA5, DCXR, DLL1, DSTYK,
BLTP1, SLC2A5, FZD3, ACP3, ATP6V1C1, CDC42, SEPTIN7, SLC7A8, SLC38A1, OTOG, PRKCI, RAPGEF2, KL, SLC75A1, PARD3, DLG1, SHANK2, RALGDS, KCNMA1, NAALADL1, PTH1R, GNAS, NHERF2, PLLP, ATP4A,
GABRP, SLC26A6, ATP6V1A, DNM1L, SLC15A1, MAL2, SLC43A1, SLC9A2, CFTR, DRAM2, SPP1, CD36, SLC16A3, SLC5A1, NEDD4L, FAP, USH2A, MLC1, SLC9A3, NEDD1, MALL, SLC28A1, RAB27B, SLC12A8, SLC17A5,
ITPR3, ABCB1, SLC7A13, SLC2A7, SCNN1G, SLC26A3, ENPEP, MYO6, NRG1, PLD1, PCM1, ACTN3, NOD1, ECRG4, ZMYND10, GPR143, HYAL2, ATP6V0D2, TMEM235, SLCO2B1, SLC22A1, DIAPH1, MUC20, C5AR1, MGAM2,
SLC30A6, CLCN5, MYL6, C2CD2L, PEX19, FZD6, CEACAM5, CTSK, RDX, JAG1, MREG, SLC17A4, CYBA, SLC11A2, AQP1, CD34, ARHGEF18, ACVR1, ANXA1, AJAP1, DPP4, SLC5A3, KIAA1614, AMOTL2, PTPRQ,
SPEF1, FAT4, PLAT, CLDND1, CRB3, SLC6A9, SLC4A11, STK39, SLC34A3, PLS1, STX3, FLNB, CLDN25, OCLN, SLC39A14, PARD3B, OCEL1, PDPN, ATP6V1E1, MME, NHERF1, SLC39A10, LCTL, SLC4A8, PLB1,
ATP1A1, SLC67A1, AKR1A1, CLTRN, PLEC, MYL12B, HOMER1, CTSB, ACE2, CLIC5, ABCC1, MARVELD1, STXBP3, VASH1, LDLR, SLC16A1, SLC7A9, MYO7B, SLC29A2, SLC6A8, SLC12A7, MTCL1, CRIPTO, SOAT2, PALM2AKAP2,
SLC1A5, CEACAM1, SLC17A1, IQGAP1, TMPRSS15, PALS1, PARD6G, CEACAM6, SLC4A5, SLC2A9, SLC22A5, AQP2, CDH2, IGSF5, RAB27A, MTTP, RAB17, ATP2B2, HSP90AA1, IRF6, HOMER2, SLC6A20, GNA12, GM2A, SAPCD2,
FLII, AMOTL1, KCNE1, PARD6B, SPTBN2, SLC4A7, ADD3, CA4, CD44, DRD5, UMOD, CA12, SLC26A9, SLC23A2, ABCG8, SLC14A2, IGFBP2, MIP, F2RL2, NOTCH1, LRP2, HAX1, NPPA, AMN, SLC39A3,
MFRP, NF2, ANO1, ABCC2, ASPM, SLC38A2, SCNN1D, ATP4B, CNKSR3, PDE4D, PTPRO, PAPPA2, DUOX1, ERBB2, SLC39A4, TRPV4, TRPM6, EPB41L4B, ATP8B1, STC1, CAPZB, ATP6V1G1, AQP10, P2RX2, AGER,
SLC2A13, C1QTNF5, MYO1A, PTEN, VCAM1, ABCG2, ADAM17, UPK2, SLC22A2, DPEP1, SLC39A8, ATP6V1B2, MAL, SLC26A11, C5AR2, CAV1, LIMA1, SLC9A8, DUOXA2, HIP1R, NUMB, CLIC4, ADCY8, SLC46A1, ADGRG2,
SCNN1B, SLC9B2, IL6R, SLC5A11, PROM1, ATP1B2, GJA1, SLC44A4, KCNK2, CASR, PODXL, ABCB11, SLC12A2, CA14, PFKM, SHROOM4, ATP1B3, CHRNA7, SLC7A11, SLC5A2, ABCB5, ANKS4B, TNIK, RRH, CLDN1,
SLC13A1, NHS, KNCN, DSG1, PATJ, SLC29A4, TRPA1, TMEM114, BST2, ACTB, SLC17A2, SLC22A3, UPK3A, THY1, SLC26A4, ACTR3, SRR, CYP4F2, PRKAA1, HFE, RIPOR2, SLCO1A2, PLET1, CRB2, WDPCP,
SLC5A6, GNA13, SLC12A4, CRB1, LMO7, SLC36A1, ITPK1, ANXA13, TRPV5, SLC12A6, GNAT3, SLC9A1, SHROOM3, SLC5A8, SORBS2, SLCO3A1, EPS15, MARVELD2, CNTFR, SLC22A4, PKHD1, TMEM174, SLC25A27, DYNC2LI1, SHROOM1,
ANK2, OTOA, EMP2, CEACAM20, REN, KCNQ1, SCNN1A, SLC29A1, PARD6A, SLC60A2, SLC6A14, CAPZA2, SCIN, PTPRH, SLC16A8, KCNB1, SLC22A12, SLC34A1, UPK1A, VIL1, ASIC5, LCT, CYP4F12, SLC38A3, EZR,
SLC31A1, MYH14, PROM2, USH1C, SLC12A3, ABCC11, SLC17A3, ATP6V0A4, SLC6A6, CETN2, SLC52A3, OSMR, LRRC15, DNAAF11, SLC4A9, ITGA8, UPK1B, MIR181A2, MYO1E, SLC22A8, SLC12A1, SIPA1L3, SLC7A1, CDC50A, CHL1,
KCNE2, EDAR, TF, EPCAM, SLC24A4, CBLIF, BYSL, LGMN

Set: GOCC_APICAL_PART_OF_CELL
apical part of cell
Exact source: GO:0045177
